Organism: Homo sapiens
Source: ChEA3 tissue library, lymphatic
Content: genes co-expressed with the factor in samples of this tissue

Co-expressed genes (300):
ADRA1D, SERPINI2, NKX3-2, TMCC2, AHSP, GYPA, HBA1, HBM, GYPB, TRIM10, RP6-149D17.1, GATA1, ALAS2, EPB42, HBA2, PTF1A, HBBP1, HEMGN, SPTA1, CHGA, SYCN, AC104389.1, INS, PNLIPRP2, CPA1,
CLPS, CPA2, CELA3A, CEL, CTRB1, CTRB2, GCG, HBG1, AQP12B, GP2, REG3G, RBPJL, HBZ, HBE1, RHAG, PRSS1, HBG2, NATD1, CCKAR, AQP12A, CRYBA2, DLK1, PLA2G1B, TCF21, CPB1,
CTRC, SAMD5, CRABP1, NKX6-1, PNLIPRP1, KCNK16, SLC4A1, DPEP1, ANK1, SFRP5, MADCAM1, CMTM5, HBQ1, SPTB, SST, FHDC1, NFE2, NDST4, LY6G6D, PLPPR5, SEC14L4, ITLN1, GCLC, IGF2, ASTN1,
CTD-2207O23.10, XPO7, PPY, HNRNPCP3, PPBP, CTD-2555K7.3, DADB-110M10.7, XXBAC-BPG32J3.19, RP11-486O13.3, KRT18P47, RP11-1134I14.4, PSMD7P1, MTND4P22, S100A11P1, KRT18P36, USP12PY, RP11-460N20.7, POM121L8P, RP11-753B7.2, PROK1, ICE2P2, AC115617.2, ABHD17AP4, SIRPAP1, UBE2V1P2,
RP11-302B13.5, CELA3B, HS6ST1P1, RPS4XP13, RP11-356C4.6, C11orf42, UBQLN4P1, RP11-355K23B.1, RP11-446E9.1, SUCLG2P2, BEND3P2, RP13-228J13.8, CTD-3035D6.1, HNRNPKP4, ATP5MC2P4, RP11-172F4.2, RP11-543P15.1, SLC16A6P1, OLIG1, DAMA-236L13.19, RP11-350J20.9, AC068044.1, RP11-775J23.2, BTNL8, SH3GL1P2,
RP1-13D10.3, CDKL4, SHISA7, SP3P, ADGRE3, P2RX6, IGLC5, GP5, BMS1P9, TAS2R13, C19orf73, SNHG28, RP5-979D14.1, AC006014.7, GFRA3, ENPP7P11, XK, BPGM, RP11-56B16.1, DACH2, NCOA4, FANCD2OS, FAM178B, ACP4, HMBS,
CTD-2014B16.2, RPL12P11, PRSS35, SLC34A3, VWA5B2, KCNH5, SLC25A37, AC111200.2, RNF186, CTD-3148I10.9, EGLN1P1, UNC5A, SPINK1, NANOGNB, TMEM196, RGPD4, RP11-51L5.5, PCDHGB8P, MIMS3P, PCDHB15, RP11-386M24.4, RP11-673D15.8, AC105339.1, RAD51L3-RFFL, TERB2,
UNGP1, RP5-837I24.1, FAM227B, TREH, AC112497.1, PHOSPHO1, MAGEL2, IPO7P1, CTC-756D1.1, CHRNB4, NUTM2E, RP11-737O24.3, AP000295.9, SLC37A2, KAZALD1, LGMNP1, CTSE, C10orf105, RP11-390M11.1, SEMA6D, MYOZ3, CRISP3, OSBP2, SERBP1P1, MAGEB10,
GGNBP1, GATA5, NHLRC4, AL049794.1, CDC20B, HCN1, CLEC4D, AC006946.12, PEAK3, LOXL1, NELFCD, RP11-34P1.1, TRIM58, SLED1, ABCB10, PRSS3P2, RP11-628J14.1, RP11-307E17.11, TSPAN19, OBSCN-AS1, LILRB5, LGI1, CFTR, SLC36A3, LY6G6F,
HOATZ, SLC7A8, CTD-2021A8.3, SCGN, AQP8, P3H2, SCN2B, CTTNBP2, PANX2, GP9, PTK7, TLX1, CLEC4E, TADA2A, TRPV4, BSN, ODAPH, DAND5, SLC6A17, AC136289.1, BMS1P11, NKX2-3, OTUD6A, CLEC4F, GPR35,
BANF1P3, AC004980.10, PF4, OTOG, TAF1A, TMEM121, SEPTIN14, RIPOR3, PPT2-EGFL8, ST20-MTHFS, HSP90AA4P, SPSB2, SCG5, PRR35, CHST1, OLA1P2, RP11-153M7.3, TAS2R43, MAP2K4, CCDC34, RP11-77K12.1, RPL3L, AP4S1, AGBL1, CALM2P2,
CFAP119, UBE2O, PGLYRP1, TPTE2P6, AZU1, SLC29A4, NKX2-5, TNXA, LRRC4B, GAP43, DCAF12, MIR1915HG, DZIP1L, PADI4, DLG2, CD300LB, CCDC40, ANKRD36BP1, FRZB, CYP2D7, CFC1B, LLPH, AC004386.4, CNTN1, SC22CB-1E7.1

Transcription factor: KLF1 (KLF transcription factor 1)
